Organism: Homo sapiens
Source: Harmonizome dataset CTD Gene-Chemical Interactions
Set type: chemical
Association: gene-chemical associations by manual literature curation
Measurement: association by literature curation

Genes (8):
BAD BCL2 CASP3 CYCS HIF1A MMP2 MMP9 PARP1

Gene set: 3-hydroxylup-20(29)-ene-27,28-dioic acid dimethyl ester
Link: http://ctdbase.org/detail.go?type=chem&acc=C554289
